regulation of cardiac muscle hypertrophy
Mus musculus, Gene Ontology annotations

Any process that modulates the rate, frequency or extent of the enlargement or overgrowth of all or part of the heart due to an increase in size (not length) of individual cardiac muscle fibers, without cell division.

Identifier: GO:0010611
Parent terms: is a regulation of muscle hypertrophy; is a regulation of muscle adaptation
Regulates: regulates cardiac muscle hypertrophy
Child terms with annotated genes: positive regulation of cardiac muscle hypertrophy (48); negative regulation of cardiac muscle hypertrophy (41); regulation of cardiac muscle hypertrophy in response to stress (11)
Aspect: biological process
Evidence codes: IBA biological aspect of ancestor; IEA electronic annotation; IMP mutant phenotype; ISO sequence orthology

Genes annotated directly (2):
- Bmp10 (bone morphogenetic protein 10): involved in, IEA
- Lmcd1 (LIM and cysteine-rich domains 1): involved in, IMP PMID:20026769; IBA; IEA; ISO

Further genes annotated to more specific terms (88):
- Acacb (acetyl-Coenzyme A carboxylase beta)
- Adcy10 (adenylate cyclase 10)
- Adk (adenosine kinase)
- Adra1a (adrenergic receptor, alpha 1a)
- Adra1b (adrenergic receptor, alpha 1b)
- Adrb1 (adrenergic receptor, beta 1)
- Agt (angiotensinogen)
- Akap1 (A kinase anchor protein 1)
- Akap6 (A kinase anchor protein 6)
- Atp2b4 (ATPase, Ca++ transporting, plasma membrane 4)
- Becn1 (beclin 1, autophagy related)
- Camk2d (calcium/calmodulin-dependent protein kinase II, delta)
- Cav3 (caveolin 3)
- Ccn4 (cellular communication network factor 4)
- Cdk9 (cyclin dependent kinase 9)
- Cers1 (ceramide synthase 1)
- Ctdp1 (CTD phosphatase subunit 1)
- Ddx39b (DEAD box helicase 39b)
- Ece1 (endothelin converting enzyme 1)
- Edn1 (endothelin 1)
- Ep300 (E1A binding protein p300)
- Errfi1 (ERBB receptor feedback inhibitor 1)
- Fbxo32 (F-box protein 32)
- Fdps (farnesyl diphosphate synthetase)
- Foxo1 (forkhead box O1)
- Foxp1 (forkhead box P1)
- G6pd2 (glucose-6-phosphate dehydrogenase 2)
- G6pdx (glucose-6-phosphate dehydrogenase X-linked)
- Gata5 (GATA binding protein 5)
- Gdf1 (growth differentiation factor 1)
- Glrx3 (glutaredoxin 3)
- Gsk3a (glycogen synthase kinase 3 alpha)
- Gsk3b (glycogen synthase kinase 3 beta)
- Gsn (gelsolin)
- Hamp (hepcidin antimicrobial peptide)
- Hamp2 (hepcidin antimicrobial peptide 2)
- Hand2 (heart and neural crest derivatives expressed 2)
- Igf1 (insulin-like growth factor 1)
- Jarid2 (jumonji and AT-rich interaction domain containing 2)
- Jund (jun D proto-oncogene, AP-1 transcription factor subunit)
- Kcnn4 (potassium intermediate/small conductance calcium-activated channel, subfamily N, member 4)
- Lmna (lamin A)
- Mef2a (myocyte enhancer factor 2A)
- Mef2c (myocyte enhancer factor 2C)
- Mlip (muscular LMNA-interacting protein)
- Mrgprd (MAS-related GPR, member D)
- Mrtfa (myocardin related transcription factor A)
- Mtor (mechanistic target of rapamycin kinase)
- Mtpn (myotrophin)
- Myocd (myocardin)
- Nfatc3 (nuclear factor of activated T cells, cytoplasmic, calcineurin dependent 3)
- Notch1 (notch 1)
- Nr3c1 (nuclear receptor subfamily 3, group C, member 1)
- Nr4a3 (nuclear receptor subfamily 4, group A, member 3)
- P2rx4 (purinergic receptor P2X, ligand-gated ion channel 4)
- Pak1 (p21 (RAC1) activated kinase 1)
- Parp1 (poly (ADP-ribose) polymerase family, member 1)
- Parp2 (poly (ADP-ribose) polymerase family, member 2)
- Pde5a (phosphodiesterase 5A, cGMP-specific)
- Pde9a (phosphodiesterase 9A)
- Pi16 (peptidase inhibitor 16)
- Pin1 (peptidyl-prolyl cis/trans isomerase, NIMA-interacting 1)
- Pin1rt1 (peptidyl-prolyl cis/trans isomerase, NIMA-interacting 1, retrogene 1)
- Ppara (peroxisome proliferator activated receptor alpha)
- Pparg (peroxisome proliferator activated receptor gamma)
- Ppp3ca (protein phosphatase 3, catalytic subunit, alpha isoform)
- Prkca (protein kinase C, alpha)
- Ptk2 (PTK2 protein tyrosine kinase 2)
- Rbm10 (RNA binding motif protein 10)
- Rgs2 (regulator of G-protein signaling 2)
- Rgs4 (regulator of G-protein signaling 4)
- Rock1 (Rho-associated coiled-coil containing protein kinase 1)
- Rock2 (Rho-associated coiled-coil containing protein kinase 2)
- Sirt1 (sirtuin 1)
- Slc25a4 (solute carrier family 25 (mitochondrial carrier, adenine nucleotide translocator), member 4)
- Slc9a1 (solute carrier family 9 (sodium/hydrogen exchanger), member 1)
- Smad3 (SMAD family member 3)
- Smad4 (SMAD family member 4)
- Stub1 (STIP1 homology and U-Box containing protein 1)
- Tnfrsf1a (tumor necrosis factor receptor superfamily, member 1a)
- Tnfrsf1b (tumor necrosis factor receptor superfamily, member 1b)
- Tomm70a (translocase of outer mitochondrial membrane 70A)
- Trim63 (tripartite motif-containing 63)
- Trip10 (thyroid hormone receptor interactor 10)
- Trpc3 (transient receptor potential cation channel, subfamily C, member 3)
- Twf1 (twinfilin actin binding protein 1)
- Yy1 (YY1 transcription factor)
- Zfp418 (zinc finger protein 418)
